# RAVE complex

Organism: Schizosaccharomyces pombe
Source: Gene Ontology annotations
Aspect: cellular component
Evidence codes: IBA biological aspect of ancestor; IPI physical interaction; NAS non-traceable author statement

A multisubunit complex that in Saccharomyces is composed of three subunits, Rav1p, Rav2p and Skp1p. Acts transiently to catalyze assembly of cytoplasmic V1, with membrane embedded V0 to form the V-ATPase holoenzyme.

Genes annotated directly (3):
- rav2 (RAVE complex subunit Rav2): part of, IPI with rav1 PMID:18441123; NAS PMID:18441123; IBA
- skp1 (SCF ubiquitin ligase complex subunit Skp1): part of, IPI with rav1 PMID:18441123; NAS PMID:18441123
- rav1 (RAVE complex subunit Rav1): part of, IPI with skp1 PMID:18441123; NAS PMID:18441123; IBA

Identifier: GO:0043291
Parent terms: is a protein-containing complex; part of cytoplasm
